Transcription factor: ZNF502 (zinc finger protein 502)
Species: Homo sapiens
Database: ChEA3 tissue library, all tissues
Content: genes co-expressed with the factor in samples of this tissue

Co-expressed genes (300):
CALR4P, GK5, RPL23AP63, RPS2P44, PTP4A1P3, AC011742.3, CNOT4, RP11-178D12.2, SAMD7, RP11-747H12.7, RP5-875O13.7, RP5-875O13.6, PCDH17, RP11-472I20.5, RP11-665C16.1, RP11-303G3.6, RP11-454P7.1, TRIM26BP, ANO5, NDUFS3, AP000866.1, SLC6A5, BANP, PPWD1, CTD-2301A4.3,
TSTD2, ZFP69B, AF165138.7, CTC-359D24.3, EIF2B2, F10, ZNF962P, CTD-3145H4.1, OR10AE1P, BNIP3P39, AC073109.2, IP6K2, ZNF626, TBX6, RP11-746M1.2, TMEM45B, RP11-52B19.10, CNIH3, CBX1P3, DPH6, POP5, IFT46, MTND2P31, HSPA8P3, ZNF300,
LYPD5, AC006461.2, TAS2R14, ZNF566, C1GALT1C1, PER2, RP11-91P24.3, GRIA3, WNT4, RPP21, EIF3KP2, IL22RA2, VDAC1P5, PGAP1, TCF4, TMEM263, RHOT1P3, SMIM31, ENTPD2, PCDHB19P, RP5-1021I20.4, RP11-6B6.3, RSPH14, CTC-338M12.13, BCAP31P1,
EEA1, ARSK, FAM162A, MRPL48, CEP164P1, HTR3C, PRPF39, RP11-544O24.2, SEC22A, NLGN4Y, C1QTNF2, CRYZ, MMADHC, ELL2P1, EYA3, YTHDC2, FZD3, ZNF540, ZCCHC7, RBM17P3, HMGB1P45, SMIM18, SLC25A14P1, MAPK4, FCF1P6,
CHAC2, GALNT11, RUFY3, MEIKIN, CSRNP2, ATAD1, FAM193A, C2orf76, N4BP2L2, AC023491.2, TSPYL5, ARL14, GABPB2, PIAS2, SLC25A46, AL109927.1, ZNF570, AC092106.1, RP11-33B1.1, C2CD5, ZNF564, CNBD1, SHC4, DHX15, COX7A2P2,
RP11-697H10.1, NDUFAF6, ACSM6, RMDN2, RIPPLY2, CCDC90B, TRMT10C, GDF9, SLC32A1, ICA1L, PLD1, PTBP2, CRYZL1, ZMYM1, NPAS4, SLC35G3, ZNF195, KLHL7, TMEM222, CMB9-22P13.1, RP11-480I12.9, KLHL28, ADGRD2, ZNF790, MTCH2,
ATRX, MMS22L, MAB21L2, KBTBD7, UBE2Q2P16, ZNF789, STX8P1, FBXW12, MED31, AC007326.1, RTP1, CYP20A1, GSTA4, ZNF568, FRA10AC1, PDE6A, RAB3GAP2, ARMC8, TXNL1, XPA, ISOC1, TM2D3, PDE6C, CH17-125A10.1, BET1,
HIF1AN, RAB3IP, ENPP5, RAD52, PAPOLA, PIGUP1, GPHRA, GTF2A2, RNF170, CCNT2, ZNF160, EIF1B, B3GAT2, SLC25A39P1, ZNF793, ZBED5, MTHFD2L, RPS15AP12, ZNF253, RP11-503N18.5, ZNF418, RPL35P6, RP1-22N22.1, APC, G2E3,
UBE3A, BNIP3, ADRA1A, MKS1, SULT1C5P, LRRC28, MPV17, VN1R81P, CSPG4P12, ARSF, RPL12P47, NRXN1, UBA52P7, ZNF138, CFAP20, TAS2R4, AC126544.4, RP11-756A22.7, ZSCAN12, TIMM9P2, GALR1, STAG3L4, SCRG1, HPF1, ZNF649,
CST5, SYT16, FAM90A11, CCT4P2, BTBD18, MEIS3P2, BMS1P21, XKR9, TRIP11, BARD1, WSB1, KLHL13, RNF216P1, SMARCAD1, PAIP1, CEP97, UBE2D1, GAPDHP74, AC007390.4, AL049794.1, RP11-446H18.1, RP11-250H24.6, AC073264.6, CTC-421K24.1, CTC-559E9.6,
CABP4, ZNF99, ADGRB3, UBE2E3, RLF, RP3-454G6.2, ZNF563, PCDH11X, NCMAP, MED17, PCDH19, RP11-106M3.5, MPPE1, RP11-730B22.1, ZNF677, SGIP1, RP11-342L8.2, DIP2C, MSH2, RP11-294O2.1, AC090154.1, CEP63, RP11-366M4.11, CLK4, AC007395.4,
SLIRP-OT1, EBLN1, RP11-231N9.1, HSF2, OOEP, CICP3, ZNF425, TMTC4, CTD-3006G17.2, CEP128, TPRXL, RP11-14I17.1, CCDC15, RNF214, RP11-241F15.1, RFK, TTR, RP11-259P15.4, ORC4, RP11-44D5.1, RP11-44F14.1, ZNF486, AF111168.1, FMO9P, RP1-217P22.2
